Organism: Rattus norvegicus
Source: Alliance of Genome Resources disease annotations
Evidence codes: IEA electronic annotation

Associated genes (2):
- Stat1 (signal transducer and activator of transcription 1): implicated via orthology, IEA based on STAT1 (Hsa)
- Stat4 (signal transducer and activator of transcription 4): implicated via orthology, IEA based on STAT1 (Hsa)

Disease: immunodeficiency 31A
A primary immunodeficiency disease characterized by impaired response to IFNG but not to INFA or IFNB resulting in increased susceptibility to mycobacterial infection that has material basis in heterozygous mutation in the STAT1 gene on chromosome 2q32.2.
Identifier: DOID:0111945
Synonyms: IMD31A; immunodeficiency 31A, mycobacteriosis, autosomal dominant; Mendelian susceptibility to mycobacterial diseases due to partial signal transducer and activator of transcription 1 deficiency; Mendelian susceptibility to mycobacterial diseases due to partial STAT1 deficiency; MSMD due to partial signal transducer and activator of transcription 1 deficiency; MSMD due to partial STAT1 deficiency
Parent terms: is a autosomal dominant disease; is a primary immunodeficiency disease
